Relations of Homo sapiens TRIM21 in curated interaction databases, through Pathway Commons

TRIM21 interacts with ACE2 (BioGRID) [PMID 37499664]; ACTA2 (BioGRID) [PMID 32051585]; ACTB (BioGRID) [PMID 32051585]; ACTN1 (BioGRID) [PMID 32051585]; ACTN4 (BioGRID) [PMID 32051585]; AGO3 (IntAct/BioGRID) [PMID 19167051]; AGO4 (IntAct/BioGRID) [PMID 19167051, 36371565]; AGRN (BioGRID) [PMID 29872149]; ALDH18A1 (BioGRID) [PMID 24981860]; ALOX15B (IntAct/BioGRID) [PMID 32296183]; ANO1 (BioGRID) [PMID 33957127]; ANXA2 (BioGRID) [PMID 33414451]; APC (IntAct/BioGRID) [PMID 20936779, 29045831]; ARAF (BioGRID) [PMID 29777862]; ARIH1 (BioGRID) [PMID 35831314]; ARIH2 (BioGRID) [PMID 31253590]; ARMC12 (BioGRID) [PMID 30026490]; BAG6 (BioGRID) [PMID 24981174]; BAP1 (BioGRID) [PMID 35446349]; BECN1 (BioGRID) [PMID 26347139, 33414451, 36692217]; BRD4 (BioGRID) [PMID 31239290]; BTRC (BioGRID) [PMID 36199071]; CALCOCO2 (BioGRID) [PMID 36692217]; CALR (BioGRID) [PMID 8666824]; CASP8AP2 (BioGRID) [PMID 20697732].
TRIM21 interacts with CBL (IntAct/BioGRID) [PMID 19380743]; CBX4 (IntAct/BioGRID) [PMID 32296183]; CCAR2 (BioGRID) [PMID 32051585]; CCP110 (IntAct) [PMID 35709258]; CD52 (BioGRID) [PMID 17118455]; CDC27 (BioGRID) [PMID 32152539]; CDC34 (BioGRID) [PMID 16472766]; CDC5L (IntAct/BioGRID) [PMID 20467437]; CDK2 (BioGRID) [PMID 21319273]; CDK5RAP2 (IntAct) [PMID 35709258]; CDK7 (BioGRID) [PMID 36042349]; CDKN1A (BioGRID) [PMID 33900537]; CDKN1B (BioGRID) [PMID 16880511]; CEP135 (IntAct) [PMID 35709258]; CEP170 (IntAct) [PMID 35709258]; CEP192 (IntAct) [PMID 35709258]; CEP63 (IntAct) [PMID 31413325, 35709258]; CFTR (IntAct/BioGRID) [PMID 26618866, 29924966, 31324722]; CHERP (BioGRID) [PMID 24981860]; CHUK (IntAct) [PMID 11971985]; CIC (BioGRID) [PMID 29844126]; CLSPN (BioGRID) [PMID 35048968]; CNTROB (IntAct) [PMID 35709258]; CRBN (BioGRID) [PMID 26990986]; CREB1 (BioGRID) [PMID 33125618].
TRIM21 interacts with CREBBP (IntAct) [PMID 11971985]; CTBP1 (IntAct) [PMID 31041561]; CTNNB1 (BioGRID) [PMID 35249870]; CUL1 (BioGRID) [PMID 16880511, 35831314]; CUL3 (BioGRID) [PMID 35563538]; CWC25 (IntAct/BioGRID) [PMID 32296183]; CYLD (BioGRID) [PMID 27591049, 31067453]; DAXX (BioGRID) [PMID 20697732]; DCAF4L2 (BioGRID) [PMID 27158335]; DCP2 (BioGRID) [PMID 18361920]; DCPS (BioGRID) [PMID 29478914]; DCTN1 (IntAct) [PMID 32814053]; DDB2 (BioGRID) [PMID 35831314]; DDRGK1 (BioGRID) [PMID 32807901]; DLGAP1-AS2 (BioGRID) [PMID 36376892]; DMAP1 (IntAct/BioGRID) [PMID 32296183]; DPPA4 (BioGRID) [PMID 26687479]; DTX3 (BioGRID) [PMID 33403043]; DYRK1A (BioGRID) [PMID 30979931]; DZIP3 (IntAct/BioGRID) [PMID 22493164]; EEF1D (IntAct) [PMID 11461834]; EEF1G (BioGRID) [PMID 29673441]; EHHADH (IntAct/BioGRID) [PMID 32296183]; ELAVL1 (BioGRID) [PMID 31103853, 32678213, 36380368]; ELOA (BioGRID) [PMID 36376892].
TRIM21 interacts with EMC4 (BioGRID) [PMID 27342126]; ENG (IntAct/BioGRID) [PMID 31540324]; EP300 (BioGRID) [PMID 33742100]; ERG (BioGRID) [PMID 21575865]; ERP44 (BioGRID) [PMID 24981860]; EXOC8 (IntAct/BioGRID) [PMID 32296183]; EZH1 (BioGRID) [PMID 34856418]; EZH2 (BioGRID) [PMID 27634302]; FADD (BioGRID) [PMID 21183682]; FAF1 (BioGRID) [PMID 28443643]; FAIM2 (BioGRID) [PMID 26398169]; FASN (BioGRID) [PMID 34231239]; FBP1 (BioGRID) [PMID 32041737]; FBXO6 (BioGRID) [PMID 22268729]; FBXW11 (BioGRID) [PMID 16880511]; FBXW7 (BioGRID) [PMID 33658012]; FCGR2A (BioGRID) [PMID 17118455]; FHL1 (BioGRID) [PMID 24981860]; FHOD1 (IntAct/BioGRID) [PMID 32296183]; G3BP1 (BioGRID) [PMID 26777405, 36692217]; GABARAP (BioGRID) [PMID 26347139]; GABARAPL1 (IntAct/BioGRID) [PMID 20562859, 26347139]; GABARAPL2 (IntAct/BioGRID) [PMID 20562859, 26347139]; GABRA1 (BioGRID) [PMID 36030824]; GAN (BioGRID) [PMID 26460568].
TRIM21 interacts with GLDC (BioGRID) [PMID 34244482]; GLS (BioGRID) [PMID 35864951]; GMCL1 (IntAct/BioGRID) [PMID 32296183]; GMPS (BioGRID) [PMID 24462112, 32005234, 33742136]; GRAP (IntAct/BioGRID) [PMID 25416956, 32296183]; GSK3B (BioGRID) [PMID 34729304]; H1-3 (BioGRID) [PMID 32051585]; H3C1 (BioGRID) [PMID 26527279]; H3C10 (BioGRID) [PMID 26527279]; H3C11 (BioGRID) [PMID 26527279]; H3C12 (BioGRID) [PMID 26527279]; H3C2 (BioGRID) [PMID 26527279]; H3C3 (BioGRID) [PMID 26527279]; H3C4 (BioGRID) [PMID 26527279]; H3C6 (BioGRID) [PMID 26527279]; H3C7 (BioGRID) [PMID 26527279]; H3C8 (BioGRID) [PMID 26527279]; HAT1 (BioGRID) [PMID 35770730]; HAUS2 (BioGRID) [PMID 23443559]; HDAC1 (BioGRID) [PMID 20585571]; HDAC6 (BioGRID) [PMID 26643866, 32796032]; HDGFL3 (BioGRID) [PMID 35831314]; HEXIM1 (BioGRID) [PMID 29845934]; HIF1A (BioGRID) [PMID 33813275]; HLA-DRB1 (BioGRID) [PMID 18022694].
TRIM21 interacts with HSP90AB1 (BioGRID) [PMID 32051585]; HSPA5 (BioGRID) [PMID 36042349, 36371565]; HSPA6 (BioGRID) [PMID 29673441]; HSPD1 (BioGRID) [PMID 32051585]; HTR1A (BioGRID) [PMID 35199941]; HTT (IntAct) [PMID 32814053]; IDH2 (BioGRID) [PMID 24981860]; IFI16 (BioGRID) [PMID 31665637, 33061806, 36380368]; IFI27 (BioGRID) [PMID 36426955]; IFI35 (BioGRID) [PMID 26342464]; IFNAR2 (BioGRID) [PMID 35794827]; IFNLR1 (BioGRID) [PMID 36379255]; IGFN1 (IntAct/BioGRID) [PMID 32296183]; IKBKB (IntAct/BioGRID) [PMID 11971985, 19675099, 29667579]; IKBKG (IntAct) [PMID 11971985]; IKZF1 (BioGRID) [PMID 35583604]; IKZF3 (BioGRID) [PMID 35583604]; INSIG1 (BioGRID) [PMID 32322062]; INSIG2 (BioGRID) [PMID 32322062]; IQCB1 (IntAct/BioGRID) [PMID 21565611]; IRF3 (BioGRID) [PMID 18641315, 19265157, 22479513]; IRF5 (BioGRID) [PMID 25084355]; IRF7 (BioGRID) [PMID 20668674, 33761305, 35792897]; IRF8 (BioGRID) [PMID 17579016]; ITFG1 (BioGRID) [PMID 25437307].
TRIM21 interacts with KDM4C (IntAct/BioGRID) [PMID 24981860]; KDM4D (IntAct/BioGRID) [PMID 24981860]; KRT17 (BioGRID) [PMID 29859926]; LARP7 (BioGRID) [PMID 29845934]; LMNA (BioGRID) [PMID 32051585]; LMNB1 (BioGRID) [PMID 32051585]; LNX1 (IntAct/BioGRID) [PMID 32296183]; MAP1LC3A (IntAct/BioGRID) [PMID 20562859, 26347139]; MAP1LC3B (IntAct/BioGRID) [PMID 20562859, 26347139, 36692217]; MAP1LC3C (BioGRID) [PMID 26347139]; MAPT (IntAct) [PMID 35063084]; MAVS (BioGRID) [PMID 29743353]; MEPCE (BioGRID) [PMID 29845934]; MICALL2 (BioGRID) [PMID 36307841]; MINDY4 (BioGRID) [PMID 29795372]; MNAT1 (IntAct/BioGRID) [PMID 22493164]; MTDH (BioGRID) [PMID 22199357]; MTSS1 (BioGRID) [PMID 35122005]; MYC (IntAct/BioGRID) [PMID 21150319]; NANOG (BioGRID) [PMID 26687479]; NAT8 (BioGRID) [PMID 35770730]; NBR1 (BioGRID) [PMID 36692217]; NCOA1 (IntAct/BioGRID) [PMID 11971985]; NCOA2 (IntAct) [PMID 11971985]; NCOA3 (IntAct/BioGRID) [PMID 11971985, 16051665].
TRIM21 interacts with NEK2 (BioGRID) [PMID 29863498]; NF2 (BioGRID) [PMID 26549023]; NFX1 (BioGRID) [PMID 31059266]; NIF3L1 (IntAct/BioGRID) [PMID 16189514]; NMI (BioGRID) [PMID 26342464, 33761305]; NOS2 (BioGRID) [PMID 23438482]; NPM1 (BioGRID) [PMID 23402259]; NR1I2 (BioGRID) [PMID 35053380]; OPTN (BioGRID) [PMID 36692217]; OTUB2 (BioGRID) [PMID 30662561]; PAGE4 (BioGRID) [PMID 32698014]; PAN2 (BioGRID) [PMID 23398456]; PAWR (BioGRID) [PMID 27830973]; PFKFB2 (IntAct/BioGRID) [PMID 26496610]; PFKP (BioGRID) [PMID 29038421]; PGRMC2 (HPRD) [PMID 16189514]; PHB1 (BioGRID) [PMID 30886235, 35599350]; PLEC (BioGRID) [PMID 32051585]; POC5 (IntAct) [PMID 35709258]; POU2F1 (BioGRID) [PMID 27465491]; PPP2R5A (BioGRID) [PMID 17400754, 25416956, 30796180]; PRKCZ (BioGRID) [PMID 29491746]; PRKN (IntAct/BioGRID) [PMID 32814053, 35256949, 35509820]; PRMT1 (BioGRID) [PMID 34728620]; PRMT5 (BioGRID) [PMID 26658161, 32023548].
TRIM21 interacts with PTBP3 (IntAct) [PMID 22575643]; PTMA (BioGRID) [PMID 30719818]; RAB11FIP1 (BioGRID) [PMID 34638806]; RAB11FIP5 (BioGRID) [PMID 34638806]; RAB5A (IntAct/BioGRID) [PMID 31980649]; RAF1 (IntAct) [PMID 37045861]; RANBP9 (BioGRID) [PMID 34383978, 35833506]; RARA (BioGRID) [PMID 23402259]; RB1CC1 (BioGRID) [PMID 32460013]; RBCK1 (IntAct/BioGRID) [PMID 22493164]; RBX1 (BioGRID) [PMID 35831314]; RC3H1 (BioGRID) [PMID 26170170]; RC3H2 (BioGRID) [PMID 30209976]; RELA (BioGRID) [PMID 32232831]; RELN (BioGRID) [PMID 25416956]; RIF1 (BioGRID) [PMID 24981860]; RNF11 (IntAct) [PMID 32814053]; RNF111 (IntAct/BioGRID) [PMID 22493164]; RNF125 (BioGRID) [PMID 35710093]; RNF186 (BioGRID) [PMID 33280498]; RNF38 (BioGRID) [PMID 30836988]; RNF8 (BioGRID) [PMID 35831895]; RO60 (BioGRID/HPRD) [PMID 10785401, 11251884]; ROR1 (IntAct/BioGRID) [PMID 23153538]; RPRD1A (BioGRID) [PMID 34921137].
TRIM21 interacts with RYBP (IntAct/BioGRID) [PMID 34316702]; SAMHD1 (BioGRID) [PMID 31797533]; SARNP (BioGRID) [PMID 35831314]; SERINC5 (BioGRID) [PMID 35474067]; SERPINB5 (BioGRID) [PMID 32005234]; SETD1A (BioGRID) [PMID 31076518]; SETD7 (BioGRID) [PMID 32102992]; SF3A1 (BioGRID) [PMID 24981860]; SF3A3 (BioGRID) [PMID 24981860]; SHMT2 (BioGRID) [PMID 24981860]; SIRT5 (BioGRID) [PMID 35770730]; SKP1 (BioGRID) [PMID 16880511, 35831314]; SKP2 (BioGRID) [PMID 16880511]; SLC16A11 (IntAct) [PMID 28666119]; SLC2A1 (BioGRID) [PMID 35483524]; SMCHD1 (BioGRID) [PMID 24981860]; SNAI1 (BioGRID) [PMID 29331416, 30502437, 31622717]; SNCA (IntAct) [PMID 32814053]; SPDL1 (BioGRID) [PMID 30258100]; SPOP (BioGRID) [PMID 32905556]; SQSTM1 (BioGRID) [PMID 19201866, 26043024, 26347139, 26942676, 31852783, 34921137 and 1 more]; SREBF1 (BioGRID) [PMID 36694250]; STAT1 (BioGRID) [PMID 36353796]; SUZ12 (BioGRID) [PMID 27634302]; TAF4 (BioGRID) [PMID 24981860].
TRIM21 interacts with TAX1BP1 (BioGRID) [PMID 36692217]; TBK1 (BioGRID) [PMID 29667579]; TCP11L1 (IntAct/BioGRID) [PMID 32296183]; TET2 (BioGRID) [PMID 29735542]; TNNI3 (IntAct) [PMID 11461834]; TNS4 (IntAct/BioGRID) [PMID 32296183]; TOLLIP (BioGRID) [PMID 36692217]; TRIB2 (BioGRID) [PMID 32913538]; TRIM27 (IntAct/BioGRID) [PMID 22493164]; TRIM3 (IntAct/BioGRID) [PMID 32296183]; TRIM31 (BioGRID) [PMID 34650049]; TRIM37 (BioGRID) [PMID 33194618]; TRIM39 (IntAct/BioGRID) [PMID 22493164, 25416956, 32296183]; TRIM5 (BioGRID) [PMID 16775307]; TRIM56 (BioGRID) [PMID 32460013]; TRIM67 (BioGRID) [PMID 36215168]; TRIM8 (IntAct/BioGRID) [PMID 22493164]; TRPM2 (BioGRID) [PMID 34903714]; TUBA8 (BioGRID) [PMID 32296183]; TXN2 (IntAct/BioGRID) [PMID 25416956, 32296183]; U2SURP (BioGRID) [PMID 24981860]; UBA1 (IntAct) [PMID 25260751]; UBC (BioGRID) [PMID 23455675]; UBE2C (BioGRID) [PMID 16472766]; UBE2D1 (BioGRID) [PMID 17579016, 21045130, 33900537].
TRIM21 interacts with UBE2D2 (BioGRID) [PMID 16297862, 16403452, 16472766, 19675099, 35048968, 35770730 and 1 more]; UBE2D3 (BioGRID) [PMID 34638806]; UBE2E1 (BioGRID) [PMID 31160341]; UBE2H (BioGRID) [PMID 16472766]; UBE2I (BioGRID) [PMID 25416956, 32296183]; UBE2L3 (BioGRID) [PMID 16472766]; UBE2M (BioGRID) [PMID 28581483]; UBE2N (IntAct/BioGRID) [PMID 25260751, 29667579, 33619271]; UBE2V1 (IntAct) [PMID 25260751]; UCHL1 (IntAct) [PMID 32814053]; UFL1 (BioGRID) [PMID 32807901]; ULK1 (BioGRID) [PMID 26347139, 36692217]; USP15 (IntAct/BioGRID) [PMID 23105109, 25416956]; USP19 (IntAct/BioGRID) [PMID 19615732]; USP2 (BioGRID) [PMID 23105109]; USP4 (IntAct/BioGRID/HPRD) [PMID 11461834, 16403452, 16472766, 23105109]; USP41P (BioGRID) [PMID 36675208]; VCP (BioGRID) [PMID 23383273, 35562734]; VIM (BioGRID) [PMID 32051585]; VIRMA (BioGRID) [PMID 29507755]; VPS9D1 (IntAct/BioGRID) [PMID 32296183]; VRK1 (BioGRID) [PMID 28927264]; VWA8 (BioGRID) [PMID 32051585]; WEE2-AS1 (BioGRID) [PMID 36123327]; XAF1 (IntAct/BioGRID) [PMID 32296183].
TRIM21 interacts with YJU2 (IntAct/BioGRID) [PMID 32296183]; YLPM1 (BioGRID) [PMID 32460013]; YWHAE (BioGRID) [PMID 23472066]; YWHAG (IntAct/BioGRID) [PMID 15324660]; YWHAZ (IntAct/BioGRID/HPRD) [PMID 15324660, 29673441]; ZBTB16 (IntAct/BioGRID) [PMID 32296183]; ZFP36L2 (BioGRID) [PMID 29449217]; ZFPM1 (BioGRID) [PMID 17118455]; ZHX3 (BioGRID) [PMID 33440047]; ZNF598 (BioGRID) [PMID 28685749]; ZRANB1 (BioGRID) [PMID 35944360].